Organism: Homo sapiens
Source: Harmonizome dataset DisGeNET Gene-Disease Associations
Set type: disease
Association: gene-disease associations curated from genetic association studies
Measurement: genetic association by data aggregation from genome-wide association and other genetic association studies

Genes (84):
- AFP (alpha fetoprotein)
- ALPG (alkaline phosphatase, germ cell)
- ALPP (alkaline phosphatase, placental)
- AR (androgen receptor)
- ASXL3 (ASXL transcriptional regulator 3)
- ATM (ATM serine/threonine kinase)
- ATN1 (atrophin 1)
- BMP2 (bone morphogenetic protein 2)
- CALD1 (caldesmon 1)
- CBX5 (chromobox 5)
- CDH1 (cadherin 1)
- CDK1 (cyclin dependent kinase 1)
- CDKN2B (cyclin dependent kinase inhibitor 2B)
- CDX2 (caudal type homeobox 2)
- CHAC2 (ChaC glutathione specific gamma-glutamylcyclotransferase 2)
- CHD7 (chromodomain helicase DNA binding protein 7)
- CREG1 (cellular repressor of E1A stimulated genes 1)
- CSE1L (chromosome segregation 1 like)
- CTNNB1 (catenin beta 1)
- DCDC2 (doublecortin domain containing 2)
- DHCR24 (24-dehydrocholesterol reductase)
- DMRT1 (doublesex and mab-3 related transcription factor 1)
- DND1 (DND microRNA-mediated repression inhibitor 1)
- DNMT3L (DNA methyltransferase 3 like)
- ELF4 (E74 like ETS transcription factor 4)
- ERCC1 (ERCC excision repair 1, endonuclease non-catalytic subunit)
- FGF2 (fibroblast growth factor 2)
- FMOD (fibromodulin)
- FSD1 (fibronectin type III and SPRY domain containing 1)
- FSD1L (fibronectin type III and SPRY domain containing 1 like)
- GABPA (GA binding protein transcription factor subunit alpha)
- GADD45G (growth arrest and DNA damage inducible gamma)
- GATA2 (GATA binding protein 2)
- GDNF (glial cell derived neurotrophic factor)
- GFI1B (growth factor independent 1B transcriptional repressor)
- GFRA1 (GDNF family receptor alpha 1)
- GMNN (geminin DNA replication inhibitor)
- GPC4 (glypican 4)
- GRN (granulin precursor)
- GSTP1 (glutathione S-transferase pi 1)
- HDAC1 (histone deacetylase 1)
- HMGA1 (high mobility group AT-hook 1)
- HMGA2 (high mobility group AT-hook 2)
- ITFG1 (integrin alpha FG-GAP repeat containing 1)
- KAT5 (lysine acetyltransferase 5)
- KLF4 (KLF transcription factor 4)
- KRAS (KRas proto-oncogene, GTPase)
- LIN28A (lin-28 RNA binding posttranscriptional regulator A)
- LNPEP (leucyl and cystinyl aminopeptidase)
- LSM2 (LSM2 homolog, U6 small nuclear RNA and mRNA degradation associated)
- MBD2 (methyl-CpG binding domain protein 2)
- MCL1 (MCL1 apoptosis regulator, BCL2 family member)
- MEFV (MEFV innate immunity regulator, pyrin)
- MESD (mesoderm development LRP chaperone)
- METTL8 (methyltransferase 8, tRNA N3-cytidine)
- MMP9 (matrix metallopeptidase 9)
- MNX1 (motor neuron and pancreas homeobox 1)
- MYC (MYC proto-oncogene, bHLH transcription factor)
- NANOG (Nanog homeobox)
- NANOS3 (nanos C2HC-type zinc finger 3)
- NFE2L2 (NFE2 like bZIP transcription factor 2)
- NHS (NHS actin remodeling regulator)
- NOG (noggin)
- NR0B1 (nuclear receptor subfamily 0 group B member 1)
- NR5A1 (nuclear receptor subfamily 5 group A member 1)
- PLAA (phospholipase A2 activating protein)
- POU5F1 (POU class 5 homeobox 1)
- PRPF4 (pre-mRNA splicing tri-snRNP complex factor PRPF4)
- PSMD10 (proteasome 26S subunit, non-ATPase 10)
- PTEN (phosphatase and tensin homolog)
- RB1 (RB transcriptional corepressor 1)
- REXO1 (RNA exonuclease 1 homolog)
- RPE65 (retinoid isomerohydrolase RPE65)
- SNAI1 (snail family transcriptional repressor 1)
- SOX2 (SRY-box transcription factor 2)
- SRY (sex determining region Y)
- TCF12 (transcription factor 12)
- TFAP2C (transcription factor AP-2 gamma)
- TIMP1 (TIMP metallopeptidase inhibitor 1)
- TIPRL (TOR signaling pathway regulator)
- TP53 (tumor protein p53)
- UTF1 (undifferentiated embryonic cell transcription factor 1)
- ZEB1 (zinc finger E-box binding homeobox 1)
- ZFP42 (ZFP42 zinc finger protein)

Gene list: Adult Teratoma
Link: https://www.disgenet.org/browser/0/1/0/C1368898
